Organism: Homo sapiens
Source: Enrichr library Rummagene transcription factors
Set type: gene sets mined from supplementary tables of open-access papers
Resource: https://rummagene.com/

Genes (1196):
AARS2, AATF, ABCG1, ABI3, ACAP2, ACSS2, ACTR6, ADAMTS17, ADAMTS3, ADIPOR2, ADNP2, ADSS2, AFG1L, AFG3L2, AFTPH, AGBL2, AGBL5, AGL, AGO3, AGTRAP, AIG1, AKAP7, ALG10, ALG10B, ALG11,
ALG14, ALG3, ALG8, ALKBH8, AMD1, AMZ2, ANAPC5, ANG, ANKRD12, ANKRD17, ANKRD42, ANO6, ANP32E, AP1G1, AP2B1, AP4B1, AP5Z1, APEH, APH1A, AREL1, ARF6, ARFIP1, ARGLU1, ARHGAP1, ARHGAP25,
ARHGEF1, ARHGEF39, ARHGEF7, ARID2, ARID3B, ARIH1, ARIH2, ARL14EP, ARL2, ARL4A, ARL5A, ARL6IP5, ARMC1, ARMC5, ARMC8, ARMCX1, ARMCX5, ARPP19, ATAD2B, ATAD3A, ATAD3B, ATAD3C, ATG12, ATG14, ATL3,
ATP5F1B, ATP5F1E, ATP5F1EP2, ATP5MC2, ATP6V0B, ATP6V0D1, ATP6V1G1, ATXN7L2, BATF, BAZ1B, BBLN, BBS1, BCL2L13, BCL7C, BCLAF1, BIRC2, BLOC1S1, BLOC1S6, BLTP2, BMPR2, BOD1, BOD1L1, BOD1L2, BORCS5, BPHL,
BPNT1, BRCA2, BRF2, BRIP1, BRWD3, BTF3L4, BUB1, BUD13, C3AR1, C5AR2, CACUL1, CACYBP, CAMK2D, CANX, CAPNS1, CAPS2, CARF, CASP8, CBLL1, CBLL2, CBR4, CCAR2, CCDC117, CCDC124, CCDC14,
CCDC149, CCDC43, CCDC59, CCDC77, CCDC97, CCL19, CCM2, CCN1, CCNE2, CCNG2, CCNT1, CCNT2, CCR7, CCT5, CCT8, CD200R1, CD200R1L, CD53, CD68, CD96, CDC37L1, CDC7, CDCA5, CDK11A, CDK11B,
CDK19, CDK5, CDK6, CDYL, CENPL, CENPU, CEP162, CEP20, CEP68, CEP70, CEP83, CEP85, CETN3, CFAP20DC, CFAP53, CHEK2, CHMP1B, CHST4, CIAO1, CIAO2A, CISD2, CKAP5, CKLF, CKS2, CLASP1,
CLEC16A, CLHC1, CLP1, CLTC, CMC2, CMTR1, CNEP1R1, CNOT11, CNOT2, CNOT8, CNTRL, COA5, COA7, COASY, COMMD10, COMMD2, COMMD4, COMMD9, COP1, COPB1, COPS4, COPZ1, COQ3, COX16, COX17,
COX7A2, COX7A2P2, CPD, CPT2, CRADD, CRBN, CREBZF, CREG1, CREM, CRKL, CRLF3, CRTC2, CSDE1, CSNK2A1, CSNK2A3, CSTF2T, CTNNBL1, CTR9, CTSZ, CTU1, CUL2, CUL4B, CWC25, CWF19L2, CYBRD1,
CYTH2, CYTIP, DAD1, DARS1, DAZAP2, DCAF10, DCAF11, DDX17, DDX19A, DDX23, DDX27, DDX31, DDX3X, DDX49, DDX60, DEF6, DENND1B, DENND4A, DEPDC1B, DEPTOR, DGUOK, DHFR, DHFR2, DHRS13, DHRS9,
DHX8, DIMT1, DIPK2A, DIS3L, DLST, DMAC2L, DMWD, DNAJB4, DNAJC2, DNAJC3, DNTTIP2, DPP9, DPY19L3, DPY19L4, DR1, DRG2, DSCC1, DTWD1, DUSP6, DUT, DYM, DYNC1I2, DYNC2LI1, DYNLT4, DYNLT5,
DZIP3, EARS2, EBAG9, EDEM2, EDEM3, EEF1AKMT1, EFCAB7, EFTUD2, EHD1, EIF1AD, EIF2B3, EIF3D, EIF3E, EIF3F, EIF3K, EIF4A2, EIF4E, EIF5, EIPR1, ELOVL3, ELP3, ELP4, ELP6, EMB, ENO1,
EPM2A, ERBB2, ERCC5, ERH, ERI2, ERLIN1, ERMARD, ERO1A, ESF1, ESRP1, ETF1, ETFA, EVI2A, EXOSC3, EXOSC4, EXOSC6, EXOSC8, EXOSC9, F11R, FAABTP, FADS2, FAF2, FAM151B, FAM168A, FAM204A,
FAM216A, FAM76A, FAN1, FANCL, FBXO15, FBXO24, FBXO4, FBXO5, FBXW9, FCER1G, FCGR1A, FCGR1BP, FDPS, FEM1B, FEN1, FGFBP3, FGFR1OP2, FKBP14, FKBP3, FOXJ3, FRYL, FTO, FUCA2, FYCO1, GAB1,
GABPB1, GABPB2, GADD45B, GAR1, GATD3, GBA1, GET1, GET3, GFM1, GGCX, GGT5, GHRL, GLG1, GLO1, GM2A, GMCL1, GMCL2, GMFG, GMNN, GNPAT, GOLGA4, GORAB, GPALPP1, GPATCH2L, GPATCH3,
GPBP1L1, GRB2, GRK3, GSE1, GSPT1, GSTO1, GTF2A1, GTF2F2, GTF2H1, GTF2H2, GTF2H2C, GTF2H2C_2, GTF2H3, GTF2I, GTF3C3, GTPBP10, GYPC, H1-2, H1-5, H2AC12, H2AC18, H2AC19, H2AC20, H2AC4, H2AC8,
H2AX, H2BC13, H2BC18, H2BC5, H3-3A, H3-5, H3C13, H3C14, H3C15, H4C1, H4C11, H4C12, H4C13, H4C14, H4C15, H4C16, H4C2, H4C3, H4C4, H4C5, H4C6, H4C8, H4C9, HACD1, HACD2,
HBP1, HDAC6, HDHD2, HELLS, HEMGN, HEMK2, HENMT1, HINT3, HIPK1, HK2, HLX, HMGB2, HMGCR, HMGN1, HNRNPA1, HNRNPA1L2, HNRNPA1L3, HNRNPA2B1, HNRNPA3, HNRNPC, HNRNPCL1, HNRNPCL2, HNRNPCL4, HNRNPD, HNRNPF,
HNRNPH1, HNRNPR, HNRNPUL1, HOXA5, HSD17B11, HSP90AB1, HSP90AB3P, HSPA8, HUS1, HYCC1, IARS1, IER5, IFIH1, IFT74, IFTAP, IGBP1, IGBP1C, IK, IL10RB, IL1RN, IL27RA, ILF2, IMP4, IMPA2, INKA2,
INPP5F, INTS14, INTS5, INTS7, IPO4, IRAG2, IRAK3, IREB2, ISY1, ISY1-RAB43, ITCH, ITFG2, ITGAL, ITPR1, ITPR2, JAGN1, JMJD1C, JUN, KANSL2, KANSL3, KAT7, KBTBD7, KCTD20, KDM1A, KDM1B,
KDM3A, KDM4B, KDM4C, KDM5C, KDSR, KHDC4, KIAA0753, KIF16B, KIF24, KLHL12, KNL1, KNTC1, KPNB1, KRR1, KTI12, LAIR1, LAIR2, LAMP1, LAMTOR2, LAMTOR3, LAP3, LARP1, LARP4, LARP7, LBR,
LCP2, LEPROT, LIAS, LIG4, LIMD2, LIN54, LMNB1, LMO2, LPXN, LRRC23, LRRC27, LRRC47, LRRC59, LRRC8B, LRTOMT, LUC7L2, LYL1, LYPLAL1, LZTFL1, MAD2L1BP, MAGOHB, MAP2K1, MAP3K20, MAP3K7, MAP4,
MAPK14, MAPKAPK5, MAPKBP1, MBD1, MCM3, MCM4, MDC1, MDM4, MECR, MED13, MED18, MED4, MEF2C, METAP1D, METTL18, MFAP1, MICOS13, MILR1, MINDY2, MIPEP, MIS12, MLKL, MMS22L, MMUT, MNAT1,
MON1B, MORC3, MORF4L2, MOSPD2, MOSPD3, MPC2, MPHOSPH6, MPHOSPH8, MPLKIP, MRFAP1, MRFAP1L1, MRPL1, MRPL15, MRPL20, MRPL30, MRPL42, MRPL45, MRPL48, MRPL49, MRPL54, MRPS14, MRPS15, MRPS18C, MRPS22, MRPS28,
MRPS30, MRPS31, MRTO4, MS4A7, MSH2, MSH4, MTCH2, MTERF1, MTF2, MTFR1L, MTG2, MTHFS, MTIF2, MTTP, MVD, MYOM3, MZF1, N4BP2L2, NAA11, NAA35, NABP1, NACA, NAF1, NAPEPLD, NAPG,
NARS1, NAT10, NAXE, NCAPD3, NCEH1, NCF4, NCK1, NCSTN, NDUFA12, NDUFA8, NDUFAF3, NDUFB9, NDUFS7, NECAP2, NEMP1, NET1, NEU3, NEURL2, NF1, NFX1, NFXL1, NFYA, NGLY1, NHLRC2, NHSL1,
NIP7, NIT2, NLE1, NME1-NME2, NME2, NME2P1, NMNAT1, NOC3L, NOC4L, NOL10, NOL6, NOL7, NOL8, NOP14, NQO1, NRDC, NRDE2, NREP, NSFL1C, NSMCE3, NSUN6, NT5C, NUCB2, NUCKS1, NUDT19,
NUDT6, NUDT7, NUFIP2, NUP107, NUP160, NUP42, NUP54, NXF1, OARD1, OGT, OSBPL7, OSGIN2, OXA1L, OXCT1, OXSR1, P2RX1, P2RY14, P4HB, PAFAH2, PAN2, PANK3, PARP4, PARP8, PCBP1, PCED1A,
PCGF1, PCM1, PCNP, PCNX4, PDE12, PDK2, PEPD, PEX12, PEX6, PGD, PGGT1B, PHB2, PHF14, PHF20L1, PIGB, PIGL, PIGT, PIGW, PIH1D1, PIH1D2, PIK3IP1, PIK3R3, PLAC8, PLEKHG2, PLK2,
PLRG1, PMVK, PNPT1, POC1B, POLE3, POLG2, POLI, POLR1B, POLR2C, POLR3A, POLR3C, POLR3E, POP4, POU3F2, PPA1, PPIB, PPIL1, PPIL3, PPP1R10, PPP1R15B, PPP2R5A, PPP3R1, PPP4R2, PPWD1, PRCC,
PRDM10, PRDX3, PRIM1, PRIM2, PRKAG1, PRKAR2A, PRKCI, PRMT5, PROSER3, PRPF18, PRPF38A, PRR13, PSIP1, PSMA1, PSMA3, PSMB2, PSMC1, PSMC2, PSMC3, PSMC4, PSME3, PTGER4, PTPN1, PTRHD1, PWP1,
PXYLP1, PYM1, QRICH1, QSER1, R3HCC1L, RAB11A, RAB11FIP1, RAB14, RAB5IF, RABIF, RACGAP1, RAD1, RAD18, RAD23B, RAD54B, RAF1, RANGAP1, RBM12B, RBM14, RBM14-RBM4, RBM15, RBM22, RBM4, RBM42, RBM7,
RCBTB2, RCHY1, RCOR3, RECQL5, REEP3, REL, RER1, REXO2, REXO4, RGS1, RHOG, RIC8B, RILPL2, RIMKLB, RIMOC1, RIOK3, RLIM, RNASEH1, RNF145, RNF6, ROBO1, RPA2, RPAIN, RPAP2, RPF2,
RPL13A, RPL15, RPL22, RPL22L1, RPL26, RPL26L1, RPL27, RPL28, RPL29, RPL3, RPL30, RPL34, RPL36A, RPL39L, RPL4, RPL7L1, RPLP1, RPLP2, RPP14, RPP25, RPP30, RPS10, RPS16, RPS19, RPS23,
RPS27, RPS29, RPS7, RPS8, RRS1, RSBN1, RSL24D1, RSPH14, RTEL1, RTF2, RTTN, RUVBL2, SACM1L, SAFB2, SAMD8, SARS2, SCAF11, SCFD1, SCML4, SCP2, SDAD1, SDHC, SEC13, SEC22B, SEC23A,
SELENOI, SENP2, SETD6, SETDB1, SF3B1, SF3B4, SFPQ, SFR1, SGTA, SH2B1, SH3GLB1, SHC1, SHF, SIAH3, SIRT4, SIRT6, SKA2, SKA3, SKAP2, SKIDA1, SLA2, SLC25A19, SLC25A51, SLC25A52, SLC33A1,
SLC35A1, SLC35A5, SLC35B1, SLC35B3, SLC71A2, SLC9A1, SLC9B1, SMAD2, SMARCC2, SMARCD2, SMC2, SMC3, SMCR8, SMG1, SMG7, SMG8, SMPD4, SNAPC1, SNAPC5, SNRNP27, SNRPA, SNRPC, SNRPD1, SNRPE, SNRPG,
SNRPGP15, SNX16, SNX17, SNX30, SNX5, SOX12, SOX4, SP1, SP2, SPACDR, SPIN1, SPN, SPRY1, SPTY2D1, SRBD1, SREBF2, SRFBP1, SRGAP1, SRP54, SRP72, SRSF1, SRSF2, SSR1, SSR2, SSR3,
ST13, ST13P4, ST13P5, ST3GAL3, STAMBP, STAP1, STARD10, STAT1, STAT2, STIP1, STK35, STOML2, STRN, STX18, STXBP3, SUCLG1, SULT1B1, SUMF1, SUMO1, SUPT4H1, SUPT7L, SYCE2, SYF2, TACO1, TADA1,
TAF12, TAF15, TAOK3, TARBP2, TARS2, TASOR, TBC1D19, TBC1D31, TBC1D4, TBC1D5, TBCB, TBCC, TBL1X, TBL1Y, TBL3, TBPL1, TBX6, TBXAS1, TCF12, TDG, TEFM, TENT2, TEX10, TFB1M, TGFBRAP1,
THAP1, THNSL1, THOC2, THOC5, TIAL1, TIMM44, TIMM9, TIMMDC1, TIPE1, TLCD1, TLR1, TM2D1, TM2D2, TM7SF3, TM9SF2, TM9SF3, TMED10, TMEM126A, TMEM208, TMEM209, TMEM216, TMEM230, TMEM259, TMEM267, TMEM39A,
TMEM50B, TMX4, TNFRSF10A, TNFRSF10B, TNFRSF10C, TNFRSF10D, TNFSF13B, TNFSF4, TNPO2, TNRC6B, TOB2, TOMM20, TOMM40, TOMM6, TOMM7, TOMT, TP53, TPP2, TPRKB, TPX2, TRAFD1, TRAPPC10, TRAPPC13, TREM1, TRIP11,
TRIP4, TRIQK, TRMO, TRMT1, TRMT13, TRNAU1AP, TROAP, TRUB1, TSFM, TSNAX, TSPYL1, TSPYL6, TSR1, TTC17, TTC32, TTC33, TTC5, TTC9C, TTF2, TTI2, TTLL1, TUBA1B, TXNL4A, TXNRD2, U2SURP,
UBA5, UBAP2, UBE2C, UBE2D3, UBE2T, UFC1, UFL1, UFSP2, UIMC1, UNK, UPF2, UQCC1, UQCC3, UQCRH, UQCRHL, UQCRQ, USF1, USO1, USP1, USP22, USP30, USP32, USP33, USP4, USP48,
USP6, USP9X, USPL1, UTP25, UTP3, UVRAG, VAC14, VCF1, VEZF1, VEZT, VIPAS39, VIRMA, VMA12, VMP1, VPS11, VPS13B, VPS33A, VPS41, VPS45, VPS72, WAS, WASF1, WASF2, WASHC2A, WASHC2C,
WASHC4, WBP1, WDR36, WDR55, WDR5B, WDR77, WNT5B, WWOX, XPC, XRCC5, XRN1, XXYLT1, YWHAE, YWHAQ, ZBED3, ZBTB25, ZC3H13, ZCCHC4, ZCCHC8, ZCCHC9, ZDHHC13, ZDHHC5, ZDHHC7, ZFAND3, ZFAT,
ZFYVE26, ZKSCAN3, ZKSCAN4, ZMPSTE24, ZMYM4, ZNF117, ZNF142, ZNF184, ZNF221, ZNF235, ZNF24, ZNF25, ZNF251, ZNF266, ZNF276, ZNF280C, ZNF284, ZNF286A, ZNF286B, ZNF3, ZNF326, ZNF354B, ZNF394, ZNF397, ZNF446,
ZNF490, ZNF512, ZNF518A, ZNF561, ZNF562, ZNF595, ZNF622, ZNF623, ZNF628, ZNF708, ZNF716, ZNF718, ZNF726, ZNF728, ZNF732, ZNF90, ZNG1A, ZNG1B, ZNG1C, ZNG1E, ZNG1F

Set: PMC3419980-leu201249x6.xls-RUNX1-DHS-1000bp-Unnamed 0 RUNX1
Study: PMC3419980
